Organism: Mus musculus
Source: RegNetwork

Targets (16):
Polr2i, Asb1, Irf9, Nr3c1, Irf7, Tsc22d3, Stat5b, Zfp30, Pou2f1, Eya3, Gtf2a1l, Pbx1, Pbx3, Meis1, Fgf10, Pknox2

Regulator: Hoxb8 (homeobox B8)
